Ehlers-Danlos syndrome kyphoscoliotic type 1
Xenopus tropicalis, Alliance of Genome Resources disease annotations

An Ehlers-Danlos syndrome that is characterized by severe muscle hypotonia at birth, generalized joint laxity, scoliosis at birth, and scleral fragility and rupture of the ocular globe and that has material basis in homozygous or compound heterozygous mutation in the gene encoding lysyl hydroxylase (PLOD1) on chromosome 1p36.

Identifier: DOID:0080734
Synonyms: cerebral gigantism nevo type; EDS6; EDS6A; EDS VI; Ehlers-Danlos syndrome, hydroxylysine-deficient; Ehlers-Danlos syndrome, kyphoscoliotic type
Parent terms: is a autosomal recessive disease; is a Ehlers-Danlos syndrome
Evidence codes: IEA electronic annotation

Associated genes (1):
- plod1 (procollagen-lysine, 2-oxoglutarate 5-dioxygenase 1): implicated via orthology, IEA based on PLOD1 (Hsa)
